RPSAP18 (Homo sapiens): relations recorded in curated interaction databases

RPSAP18 interacts with EWSR1 (BioGRID) [PMID 24999758].